PFOCR Pathway Figure Associations 2024
Organism: Homo sapiens
Source: Harmonizome
Sets of genes/proteins extracted from pathway figures in research publications using optical character recognition, updated for 2024

## PMC3149005__F6
Summary of the UPR pathway in rotavirus infected cells (Pathway Figure Optical Character Recognition, )
Genes: ATF4, ATF6, RET

## PMC2974212__F3
Critical growth factors and signalling pathways controlling human trophoblast invasion (Pathway Figure Optical Character Recognition, )
Genes: EGF, HGF, MTOR, RHO

## PMC2737000__F6
Androgen receptor pathway (Pathway Figure Optical Character Recognition, )
Genes: AR, BAG1, HSD11B1, PLAGL1, PTGS1, SVIL

## PMC2788021__F3
A model for torpor induction in mammals that links reduced availability of food in the environment with the energy status of the cell, the mammalian circadian clock, and response to oxidative stress (Pathway Figure Optical Character Recognition, )
Genes: CLOCK, NAMPT, SIRT1

## PMC3084021__F1
Conservation of the RB and Hippo signaling pathways in humans and fruit flies (Pathway Figure Optical Character Recognition, )
Genes: CDK2, CDK4, LATS2, MCM3, MST1

## PMC2761106__F8
BMP7 signaling in the NZ (Pathway Figure Optical Character Recognition, )
Genes: ATF2, BMP7, ID1, SMAD1, SMAD5

## PMC2939393__F1
The Fe-S biogenesis proteins, ISCA and C1orf69 (Iba57 homologue), may impact heme synthesis by affecting the production of succinyl-CoA, a substrate of heme synthesis (Pathway Figure Optical Character Recognition, )
Genes: ALAS2, FECH, FES, IBA57, PDC

## PMC2787730__F10
TNF- A-inducible genes that were specifically downregulated after DC treatment but not by C95 curcumin: the focal adhesion pathway (Pathway Figure Optical Character Recognition, )
Genes: CRK, FYN, ILK, PTEN, RHOA, VASP

## PMC2790539__F1
Apoptosis in cerebral ischemia and reperfusion (Pathway Figure Optical Character Recognition, )
Genes: BAD, BAX, BID, CAD, ENDOG, FAS

## PMC2749270__F1
Sphingosine-1-phosphate synthesis and functions in mast cells (Pathway Figure Optical Character Recognition, )
Genes: FYN, LYN, PGD, SPHK1, SPHK2

## PMC2771153__F9
Schematic presentation of a model of induction of beta cell apoptosis during viral infections (Pathway Figure Optical Character Recognition, )
Genes: INS, OAS1, RNASEL, TLR3

## PMC3078497__F1
Effector signaling pathways activated during ischemia preconditioning (Pathway Figure Optical Character Recognition, )
Genes: BAD, GSK3B, STAT3

## PMC2756670__F3
Potential mechanisms of estrogen-mediated signaling through estrogen receptor (ESR) and G protein-coupled receptor 30 (GPR30) (Pathway Figure Optical Character Recognition, )
Genes: EGFR, HBEGF, SRC

## PMC2936527__F1
Synthesizing and Salvaging NAD+: Lessons Learned from Chlamydomonas reinhardtii (Pathway Figure Optical Character Recognition, )
Genes: AFMID, KMO, KYNU, NAMPT, NAPRT

## PMC2789789__F6
Scheme of the biosynthesis pathways for PC, PE, and PS in human P (Pathway Figure Optical Character Recognition, )
Genes: PC, PSD

## PMC2841057__F4
Aldosterone: Role in the Cardiometabolic Syndrome and Resistant Hypertension (Pathway Figure Optical Character Recognition, )
Genes: ATR, IRS1, PDK1

## PMC2726781__F1
Retromer sorting pathway is made up of a coat complex that binds and transports transmembrane receptors between the endosome and the trans-Golgi network (TGN) (Pathway Figure Optical Character Recognition, )
Genes: APP, M6PR, PIGR, VPS29, VPS35

## PMC3161872__F1
Summary of TNFR signalling (Pathway Figure Optical Character Recognition, )
Genes: FADD, TNF, TRADD, TRAF2

## PMC3151419__F7
Regulation of mTOR pathway by Sestrins (Pathway Figure Optical Character Recognition, )
Genes: RHEB, SESN1, SESN2, TSC1, TSC2

## PMC3196095__F6
Proposed model (Pathway Figure Optical Character Recognition, )
Genes: CD14, LBP, PPARA, TLR4

## PMC2754915__F1
Schematic illustration of different pathways of glucose metabolism in cancer cells (Pathway Figure Optical Character Recognition, )
Genes: FASN, LDHA, PDC, TKTL1

## PMC2929731__F8
cAMP-activated Ca2+ signaling is required for CFTR-mediated serous cell fluid secretion in porcine and human airways (Pathway Figure Optical Character Recognition, )
Genes: AQP3, AQP4, AQP5, CFTR, NAV2, VIP

## PMC2727431__F1
Various states of pluripotency (Pathway Figure Optical Character Recognition, )
Genes: CDH1, KLF4, LIF, SOX2

## PMC3113675__F7
Arginine methylation of G3BP1 regulates both Ctnnb1 mRNA and canonical Wnt/Beta-catenin signaling (Pathway Figure Optical Character Recognition, )
Genes: CTNNB1, DVL3, G3BP1, PRMT1, WNT3A

## PMC3185527__F3
Illustration of the type I IFN signaling pathway and its inhibition by the henipavirus P, V and W proteins (Pathway Figure Optical Character Recognition, )
Genes: IFNAR1, IFNAR2, JAK1, STAT1, STAT2, TYK2

## PMC3179275__F4a
Integrative computational biology for cancer research (Pathway Figure Optical Character Recognition, )
Genes: CRKL, FASLG, JUN, MAX

## PMC2759942__F5
Analyses of regenerative wave patterns in adult hair follicle populations reveal macro-environmental regulation of stem cell activity. (Pathway Figure Optical Character Recognition, )
Genes: BMP2, BMP4, CAT

## PMC10953212__F4
Relationship between inflammation and NASH disease progression (Pathway Figure Optical Character Recognition, )
Genes: JAK1, JAK2, NLRP3, STAT3

## PMC2744278__F3
Phosphatidylinositol 3-kinase (PI3K) and mitogen-activated protein kinase (MAPK) signaling pathways (Pathway Figure Optical Character Recognition, )
Genes: BAD, GRB2, GSK3B, MDM2, MTOR, PTEN

## PMC3185786__F1
Survival pathways controlled by Tax (Pathway Figure Optical Character Recognition, )
Genes: PTEN, RAF1, RELA

